GO term: galactoside binding
Species: Homo sapiens
Database: Gene Ontology annotations
Description: Binding to a glycoside in which the sugar group is galactose.
Identifier: GO:0016936
Parent terms: is a carbohydrate derivative binding
Aspect: molecular function
Evidence codes: IBA biological aspect of ancestor; IEA electronic annotation

Genes annotated directly (2):
- GLB1 (galactosidase beta 1): enables, IEA
- LGALS4 (galectin 4): enables, IEA

Genes annotated directly: enables, IBA (4):
- LGALS2 (galectin 2)
- LGALS9 (galectin 9)
- LGALS9B (galectin 9B)
- LGALS9C (galectin 9C)
